# concentrate

Organism: Homo sapiens
Source: Harmonizome dataset GeneRIF Biological Term Annotations
Set type: biological term
Association: gene-biological term associations from literature-supported statements describing functions of genes
Measurement: association by literature curation

Genes (16):
- F12 (coagulation factor XII)
- VWF (von Willebrand factor)
- CFTR (CF transmembrane conductance regulator)
- FRS2 (fibroblast growth factor receptor substrate 2)
- F2 (coagulation factor II, thrombin)
- ACTB (actin beta)
- FOXP3 (forkhead box P3)
- RET (ret proto-oncogene)
- F5 (coagulation factor V)
- APP (amyloid beta precursor protein)
- RHOA (ras homolog family member A)
- ECT2 (epithelial cell transforming 2)
- TP53INP1 (tumor protein p53 inducible nuclear protein 1)
- PROC (protein C, inactivator of coagulation factors Va and VIIIa)
- SERPING1 (serpin family G member 1)
- MDC1 (mediator of DNA damage checkpoint 1)
